Organism: Homo sapiens
Source: ChEA3 tissue library, pancreas
Content: genes co-expressed with the factor in samples of this tissue

Co-expressed genes (300):
ZBTB8A, TSPAN10, NANOG, TMEM266, ZNF383, TCF23, ZNF556, ZBTB8B, ZNF713, ZNF665, ZNF891, CRX, MRPS17P1, LRRC57, MORN3, NPFFR1, GABPB2, SAG, AP4S1, PSPN, SLC52A1, C5AR2, FAM227A, ZNF26, RILPL1,
TAF8, CFAP74, IGHVII-30-43, RPS6KA5, AC073065.3, AC156455.2, ZNF793, ATP1A4, TRIM73, ZNF506, C2orf92, CHST12, PAAF1, KCTD19, ARSG, CA5A, ZNF527, USHBP1, CYP1A2, SLC13A4, PCBD2, CFAP97D1, SCAND2P, HYKK, SLC25A45,
TCEANC2, CICP27, KCNG4, SLC35E3, RP11-111M22.2, HINFP, OPHN1, SFXN2, BORCS8, HAMP, TRMT9B, ZBTB25, COLEC12, ZNF765, C4orf36, GTF2IRD2, CATSPERG, RPLP0P2, DRAXIN, CEACAM22P, ACSF3, KIF6, PINLYP, SPN, ZNF169,
RAD51D, FCAR, PDZD7, CCDC122, CCL16, CTD-2521M24.4, ZNF101, ABHD1, SLC2A11, GK5, CTC-281F24.3, CATSPER2, TSEN2, LRIG2, IL12RB1, PPP5D1P, ODF2L, FAM221A, TSLIG3C, ZNF814, SLC36A2, CCDC30, PIGL, OPA3, ADGRD2,
CYP4F8, ZNF37BP, PDE6A, ZC3H12D, SCLY, DNAAF1, CROCCP3, NIBAN3, EFCAB11, ZNF347, ZNF674, SPATA33, SLC60A2, MPV17L, HLA-DQA1, AC004813.1, MRNIP, YIPF4, HERC2P8, PRSS27, DFFB, TMEM116, GPR82, OR7D2, HEMK1,
HERC2P5, TMEM212, ZNF8, LINC02210, RNFT2, LRRC74B, NEK5, PCDHGA6, LYPD5, RBM22P2, ZNF273, MYCBPAP, NMNAT1, PLEKHD1, RP11-229P13.2, IDO2, CTC-479C5.12, DRC8, HERC2P9, MIPOL1, PXMP4, CRYBB2P1, XKR9, NOPCHAP1, PABIR3,
SRGAP1, AF111168.1, METTL2B, XPNPEP3, SLC51A, RPAP2, GPR155, MAS1, RHBG, COL28A1, ZNF785, ZNF611, ZNF605, AP1M1, RP11-307A17.2, C3orf62, USP8, CFLAR, STARD9, EFHC1, PEX26, RP11-583F2.1, SIGLEC10, GYG2P1, ASB3,
INPP5B, ZC3H8, STAC2, POU5F1B, SLC26A8, TMEM192, MYO15A, ASTN2, RP11-809N15.3, RYR3, TNFRSF9, DMAC2L, ASPA, AL136097.1, CCDC180, KIAA1328, SLC1A6, PTCHD1, P2RX7, ELMOD3, GSG1, YWHAQP5, SMYD4, AC110926.4, NUBPL,
LRRC2, TMEM45A, ZNF7, GPALPP1, BCAS4, ZNF557, ZNF766, C2orf81, CSPG4P12, STRC, AC017081.1, AC017081.3, MYLK3, ZNF490, CLK3, SCAI, RP11-153I24.5, ZNF283, PLA2G2C, NRDE2, ZBTB3, ADAM32, PCDHGA8, ZNF233, MOBP,
SPRYD4, TFAP4, TBC1D8B, KCNMB1, KLHL33, FBXL20, TRPV3, TMEM106A, SLC9A4, SEPTIN7P2, GPR37L1, TVP23C, VPS53, KPNA5, DAND5, CYSLTR1, FRK, HTN1, TRIM72, CA5B, ZNF791, INTU, CEP89, NUPR1, FAM228B,
DHODH, SYNPO2L, BLOC1S6, SLC24A4, SFT2D2, FBXW10, HELB, PEAK1, CFAP251, SULT1B1, RP11-286N22.8, TMEM182, MORC4, AL354822.1, STAG3L2, MAPKAPK5, DACT3, GOLGA2P5, CIMIP5, C12orf76, AGO3, PCDHB1, SLC35A3, ALPK1, ZNF445,
CCNB3P1, MROH7, ASB18, CORIN, CACNB4, RP3-449O17.1, FBXW12, ZNF385C, ADIPOQ, SLC5A5, CASP16P, ZNF500, ZNF234, CNKSR3, ADAMTSL3, POU5F2, OGG1, FBXO15, ZNF471, DNASE1, ORC4, C5orf63, ZNF426, MDM4, FBXO48

Transcription factor: ZNF70 (zinc finger protein 70)
